neutrophil apoptotic process
Rattus norvegicus, Gene Ontology annotations

Any apoptotic process in a neutrophil, any of the immature or mature forms of a granular leukocyte that in its mature form has a nucleus with three to five lobes connected by slender threads of chromatin, and cytoplasm containing fine inconspicuous granules and stainable by neutral dyes.

Identifier: GO:0001781
Synonyms: apoptosis of neutrophils; neutrophil programmed cell death by apoptosis; programmed cell death of neutrophils by apoptosis; programmed cell death, neutrophils
Parent terms: is a inflammatory cell apoptotic process; is a myeloid cell apoptotic process; is a leukocyte apoptotic process; part of neutrophil homeostasis
Aspect: biological process
Evidence codes: ISO sequence orthology

Genes annotated directly (4):
- Hcar2 (hydroxycarboxylic acid receptor 2): involved in, ISO
- Ifng (interferon gamma): acts upstream of or within, ISO
- Il6 (interleukin 6): acts upstream of or within, ISO | involved in, ISO
- Itgam (integrin subunit alpha M): involved in, ISO
